Organism: Homo sapiens
Source: Human Protein Atlas

Genes (12):
TNFRSF11A, SLC4A2, OSTM1, MITF, CLCN7, IKBKG, LRP5, PLEKHM1, TNFSF11, TCIRG1, SNX10, CA2

Gene class: Osteopetrosis
